Set: establishment of protein localization to organelle (GO:0072594)
Species: Danio rerio
Database: FishEnrichr library GO Biological Process 2018
Set type: genes annotated to a Gene Ontology biological process

Genes (31):
- nup85 (nucleoporin 85)
- si:ch73-182a11
- nup188 (nucleoporin 188)
- nup62l (nucleoporin 62 like)
- pttg1ipb (PTTG1 interacting protein b)
- erbin (erbb2 interacting protein)
- nutf2l (nuclear transport factor 2, like)
- nup214 (nucleoporin 214)
- ran (RAN, member RAS oncogene family)
- hikeshi (heat shock protein nuclear import factor hikeshi)
- nup93 (nucleoporin 93)
- scrib (scribble planar cell polarity protein)
- nxt2 (nuclear transport factor 2-like export factor 2)
- nup133 (nucleoporin 133)
- fam53b (family with sequence similarity 53 member B)
- pttg1ipa (PTTG1 interacting protein a)
- nup155 (nucleoporin 155)
- ipo8 (importin 8)
- heatr3 (HEAT repeat containing 3)
- ipo11 (importin 11)
- pom121 (POM121 transmembrane nucleoporin)
- ipo13b (importin 13b)
- tnpo3 (transportin 3)
- nup88 (nucleoporin 88)
- nutf2 (nuclear transport factor 2)
- ipo7 (importin 7)
- cse1l (chromosome segregation 1 like)
- nup153 (nucleoporin 153)
- nup107 (nucleoporin 107)
- ipo9 (importin 9)
- nup98 (nucleoporin 98 and 96 precursor)
